Balearica regulorum: curated Gene Ontology annotations
Source: UniProt-GOA
Evidence codes: ISS sequence or structural similarity

mitochondrial inner membrane (cellular component, GO:0005743)
- MT-CYB (Cytochrome b): located in, ISS
